Transcription factor: RXRB (retinoid X receptor beta)
Species: Homo sapiens
Database: ChEA3 tissue library, prostate
Content: genes co-expressed with the factor in samples of this tissue

Co-expressed genes (300):
RING1, PHF1, YIPF3, DXO, HLA-C, ZBTB22, MTCH1, HLA-A, EXOC3, CHKB, MGAT1, ZNF76, VPS28, DDAH2, POFUT2, ATG4B, GPR108, PBX2, TLE2, FAM193B, TEPSIN, PCED1A, DTX3, LEMD2, CENPT,
CDK9, MOGS, NR1H2, RGL2, DNAJB2, YJU2B, TRIM26, SCRN2, CD151, TMEM214, MCRIP1, CUL7, TMUB2, FHIP2B, CHMP4B, RFNG, CNPY3, TYK2, ATF6B, KLC4, TCIRG1, ARFGAP1, BMP1, APBB3, ACTR1B,
NUCB1, USP20, HLA-B, STX5, UCKL1, FCGRT, RNF31, INTS15, CMTR1, RAB11B, CRELD1, GSTK1, PLD2, RHBDF1, SLC39A13, ZMIZ2, PLD3, ZFTRAF1, TOM1, CDIPT, LAMB2, ENTPD6, BTN2A1, ERGIC3, ITM2C,
LMF2, TESK1, STARD3, GAA, TM9SF4, NPEPL1, ZNF784, MAN2B1, NUDCD3, LAMP1, SKIC2, WIPI2, HDAC7, PCDHGC3, HLA-E, GBA2, CTSZ, TJAP1, PTOV1, PEX6, AKAP8L, ARFGAP2, PIP4P1, ZER1, TAF1C,
ARHGEF1, IRF3, PRKRIP1, MIGA2, STXBP2, PGAP3, TBC1D17, USF2, ARAP1, TAFAZZIN, CDK5RAP3, ARSA, CST3, ABHD12, CUEDC1, OSBPL7, CHPF2, ANAPC2, GNAI2, AGER, TMEM94, DDX39B, EPHB4, MOB2, TRPC4AP,
PILRB, SSH3, ACOT8, DDR1, TAP1, DNPEP, LGALS3BP, TMC4, UBA7, SMO, RNF5, TOP3B, NAT9, ZNF282, RRAS, GNB2, PTPN23, GGT7, NOXA1, EPHB6, WDR83OS, TRAPPC14, DGCR2, DVL3, PPT2,
NXF1, RPL18, PRRT1, RPL10, CPNE1, CCHCR1, TEAD3, QTRT1, PFKL, SHFL, SH2B1, NYNRIN, GUSB, CNPPD1, ARAP3, WBP1, ACADVL, NFATC4, ILRUN, MICALL2, ATXN7L3, STING1, HDAC5, INAFM1, INPPL1,
HLA-DMA, FLOT1, BAG6, PLXNB1, SLC39A7, SIX5, PARP3, GORASP1, TMED9, AKAP17A, GSDMD, NBEAL2, FAM156B, PRKD2, BAP1, SLC35H1, CTDSP1, SYNGR1, VPS52, SORBS3, TMEM259, FKBP9, OTUD5, LPIN3, RNASEK,
XAB2, RUSF1, RBCK1, CCS, SPSB3, PSMB8, SUN1, TBC1D22B, HDHD3, EML3, CUTA, CTDSP2, SLC25A28, VPS16, FLOT2, ZSWIM8, SDR39U1, STK25, C11orf68, PCIF1, LZTS2, TLE5, URGCP, CHMP1A, R3HDM4,
ENGASE, SELENOO, ZNF783, BRAT1, BTN3A3, SLC26A11, TSC22D4, AUP1, OGFR, ACBD4, MANBAL, SEMA3F, LAMA5, B4GALT7, GRN, PHPT1, PSME2, NRF1, AQP1, CADM4, LZTR1, FOXO4, LY6E, ANKRD13D, GMPPA,
ACSF2, CPSF1, MAGED2, PTK7, DAPK3, WBP2, ZMYM3, ARHGAP27, SUPT5H, HLA-DPB1, NPR2, DELE1, TRADD, BACC1, RASSF7, RHOT2, HLA-DRA, MAF1, CALCOCO1, RTL8C, TCEA2, CPT1B, CXXC1, ANO9, ZFYVE1,
NAB2, MAP1LC3A, RAMP3, EMD, PDLIM7, FKBP8, DMPK, CD2BP2, RPL10A, SCAMP2, RECQL5, SPINT1, CLASRP, ORMDL3, SLC75A1, CSNK1D, PLXNA1, ABR, SLC4A3, STRN4, LSR, PLXNB2, TBC1D13, HLA-DPA1, FASTK
